# intracellular membrane-bounded organelle (part 2 of 2)

Organism: Homo sapiens
Source: Harmonizome dataset LOCATE Curated Protein Localization Annotations
Set type: cellular component
Association: protein-cellular component associations from low-throughput or high-throughput protein localization assays
Measurement: association by data aggregation

Organized structure of distinctive morphology and function, bounded by a single or double lipid bilayer membrane and occurring within the cell. Includes the nucleus, mitochondria, plastids, vacuoles, and vesicles. Excludes the plasma membrane. (Gene Ontology, GO_0043231)

Genes, continued:
AVP, TBR1, AIPL1, DNAJC14, TNFRSF1A, NSF, STX6, CDK9, CALML3, FOXD2, POLQ, SERPINH1, ACADS, RERG, STXBP1, RRAGA, DDX47, NRAP, TRIM8, SF3A3, DYNC1LI1, BAG6, ASPA, TRAPPC1, GINS2,
DUOX2, GRHL1, ZNF322P1, PRKX, PSMA3, FLI1, BCCIP, ACAD8, RAB11FIP2, HOMER1, PRKCZ, GRB10, PTGS1, KATNBL1, ATP2A3, TBX1, CYP2S1, TTF2, NEUROG3, FANCD2, RBX1, MFSD8, HSD17B2, NFYC, RIN3,
ZNF217, PRDX6, CSTB, AADAT, IFFO1, RRM2, ZSCAN2, SURF6, EHD1, MAG, CLN8, H2AB1, MRPL55, ITCH, PKNOX1, DDI2, CCNF, SLC51B, MAML1, HMBOX1, ASCL1, SATB1, ISG20, RRM2B, STK24,
PDHX, FGFR1, RAPGEF3, CYP1A1, GIMAP7, SMC3, MRPL45, ATM, CCND2, SERPINA3, RXRA, TLX1, ATE1, PARP1, ATAD3A, EPB41L1, ZNF266, HLA-DMA, ZNF136, TARBP2, TGIF2, FATE1, EPOR, CRELD1, SYTL2,
H3C1, OTC, PICK1, WWTR1, RPL10, SLX9P1, MANEA, SLC25A53, EPHA5, HOOK3, GPAA1, RNF13, HSP90AB1, VRK1, NCOA1, RDH10, ATXN1, NCBP1, CAMKK2, MYT1, CRTC2, TBX6, NELFB, CCN2, BCL2,
CALY, UBQLN1, CAPN3, ZNF197, EYA4, BABAM1, PPM1D, CCNG1, FAM50A, MAPK8, RGL3, BHMT2, CLCN1, TGIF2LY, H2BC11, CBX3, STK39, FNBP1, PSMG2, NOTCH4, CRP, NFYA, CDAN1, MRPS27, COPA,
RAB2B, NSMCE3, ZNF74, RAB1B, BUB1B, FARS2, ZXDA, MPV17L, PLD2, B3GALT2, ZNF35, PRRC2A, RNF2, CBX7, PSMA8, ST8SIA4, VPS29, SKOR1, RCN2, ATF2, SENP3, ANKRD23, TC2N, SYCP3, GLUL,
MEIS2, UGT2B28, KLHL15, LSS, RAB8A, HELB, RP1, CASP4, FOXK2, U2AF2, MTOR, BIN1, SLC11A1, CSNK2B, SRSF8, CUL4A, NELFE, BRWD1, SLC16A1, TIMELESS, TXNL4A, ADRM1, CELF5, GOLPH3L, ESRRG,
MAPRE3, TG, KLF11, CYTH1, TRIM35, RNF5, CDC25A, AFF1, RRP9, HOXB6, MED12, ZXDB, ANKS3, F13B, GSR, HNRNPD, ZSCAN16, AOAH, ZNF226, DCLRE1B, KCNJ8, ANKRD37, IL24, MGST1, PIN1,
DUSP4, STAU2, BZW2, HNRNPC, TRAPPC8, SERBP1, NFKBIE, A4GNT, EPAS1, IRF2BPL, KCNIP2, DGCR8, GFER, ADCY3, SNX27, MEFV, GK, GTF2A1, ZFP69, PDZD2, DNTTIP1, KRABD3, ANP32E, KIFAP3, ALG9,
DFFA, ELOC, WDCP, POLR2G, WDR3, PACS1, PCDHA12, MGST2, AADAC, PKP3, SOX2, EXOSC2, PSKH1, ZNF512B, PDS5B, HIRIP3, TXNDC5, MAP2K5, SRC, AFG2A, MMD, ABCA5, LMTK2, MRPL22, ANXA5,
BTBD19, MAP6, CYP3A7, BMS1, SLC2A13, PEDS1-UBE2V1, ABI2, MRPL36, TIMM8A, NHLH2, BUD23, VPS45, MRPL10, PC, STARD3NL, VPS36, STAMBP, PAM, DLL1, MRTFA, UBE2U, PEX11B, BCAT2, ACADM, ATP5IF1,
HR, SOX9, TSN, HEXA, MRPL24, HNRNPAB, ZRANB1, ATP2A2, ITGAM, HLTF, ELOA2, CORO2A, SMARCAL1, MTCP1, TRPV5, ITSN2, FHL2, TXNDC12, RPN1, WRNIP1, SCML1, RANBP6, FGFR2, HSD3B2, XAF1,
ZNF606, POGZ, SEPTIN4, AP3S1, PKP1, ZNF512, LRPAP1, SOX30, COMMD7, ZC3H7A, TP53BP1, SNRPF, CNOT7, NPC1, OGG1, HMGN1, ZNF208, CTSA, PSMC4, ALG2, GAR1, MAN1B1, TRAPPC4, PPIC, EHHADH,
ACSM5, CASP6, NUSAP1, AXIN1, B3GALNT2, SVOP, HAO2, PRKCSH, DEFB118, CST7, CTDP1, RAB37, MORF4L1, PPARA, MBIP, CYB561, ING4, RAD18, ACP2, PLCD4, GOLM2, COA4, FAM9C, ZNF414, MED1,
CDYL, SULF1, ESPL1, P2RY11, RNF4, ICA1, TBPL2, GRIA2, DBF4, CCS, ATP6V1A, PEX2, MAOA, C19orf53, FHIT, PAK1IP1, HDAC11, ZBTB25, AP4E1, PRTN3, ZNF260, SNX2, SMC5, NUDT9, NONO,
TCL1B, DAP3, NR5A2, NFIL3, DDX20, FNTB, NSFL1C, NDUFA10, ACBD5, FGD1, PDIA6, GKN1, FAM193A, GTF2H1, PIGQ, DET1, YAF2, CYP2B6, UHRF1, ZFYVE16, SLU7, SUMO2, UPF2, IL15, UBASH3A,
POLR2F, ZNF407, PARP8, RAX, ZNF280A, BRCA2, JARID2, GALNT14, ARMC2, CSF1R, NLRP1, ACTL6A, GLYAT, SLC35D1, FASTK, KLHL27, MYO6, TMED10, EXO1, PTBP3, NXF2, FOXE3, DNTTIP2, BCS1L, RHOA,
PSMC3IP, TDP1, SNRNP70, ATL1, CASZ1, AQP2, SEC22C, SEPTIN5, CTSF, IGFBP3, FZR1, FXYD6-FXYD2, BCL2A1, COX7B, NDUFV3, COPS5, PLA2G5, CRYBA4, ACSS1, GLI4, PRSS8, S100A6, PLD1, MAGED4B, SSX1,
CMSS1, LGALS8, DISC1, ILF3, PARK7, CGGBP1, ZNF274, SPC24, GTF2I, EWSR1, NR3C1, EZH2, CDKN2A, KMT2A, TACC1, NOP56, NPAT, E2F5, PRMT1, FUBP3, ZNF319, CABYR, TLR1, PSMA5, TAF12,
MLKL, DPRX, CDY2B, DUOXA2, PLPBP, GID8, ATRIP, PGRMC1, MIDN, DNAJB11, PLPP2, RASGRP3, TMEM187, RPF1, HIVEP2, DPH1, ETV5, ITGB5, HMG20A, ATRAID, RTN3, SALL4, CASP9, ACAT2, RABEPK,
HORMAD1, HLA-DQB2, ZNF793, DEPP1, SLC30A2, GALC, CBL, RTN1, PARM1, EEFSEC, PRLR, TCP1, TDRD7, ZNF219, DUSP18, CAMK1, RBM48, APLP2, NXF3, RNF11, PAX8, ZBTB20, DDX17, BIRC6, H2BC17,
TRIP13, SERPINF1, GIMAP4, DYRK3, PEG10, PMS1, IFI30, KLF9, AFF2, PRKCQ, OTOR, KDM5A, APBB2, AGA, UBOX5, SSRP1, GAA, CCNT1, HOMER2, NOL6, TCAIM, NDRG1, CHD7, POLM, LTB4R2,
TMEM192, NSD1, ECSIT, XRCC4, GATA3, PAK5, NELFCD, IFT38, MALL, SERP1, WASL, TUBA8, TYRP1, SYN3, OGN, BCAR1, TPR, VAMP2, TRIM25, IGF2R, SIX1, PCDHA10, BCL2L14, UBE2N, ERCC1,
CAVIN2, PCDHA1, POP1, CYFIP1, BCL11A, EGLN2, TIMM17B, ZMYM2, PIGM, RASSF1, RPA1, REEP6, HOXC12, RIT2, RSF1, SLC41A2, ZNF34, DNASE1L2, FKRP, SFSWAP, PRC1, KCNIP4, NEURL1, TLE4, CTSG,
KMO, GRIK5, NAV1, PRKDC, ELL, CUX1, SCMH1, RAB11A, APOA5, ATPAF2, RNF20, CNOT6, SMG6, WDR33, DBX2, RAB11B, NASP, RECQL, NR2F6, TREX1, LAPTM4A, DNAJC10, ADAR, BCL2L13, RBM39,
CLTA, CIB2, PLEC, AWAT1, SNAPC5, CD63, ST8SIA3, MYO18A, PPP2R1B, TFEC, RNF38, RUNX1, BDNF, REXO2, ADIG, RPL31, OSBPL6, SLC35D2, EN1, CSRNP1, STUB1, SNX17, TNFSF10, MX1, ATP7A,
PPP1R13B, PRKN, PRM1, NNT, POLR2H, MRPL2, CSTF2T, CENPBD1P, MTREX, MIER1, AGK, CPA3, MGAT3, GK2, SMAD1, DDX59, MTMR4, STXBP5, ZNF423, CYLD, FOXI1, PSME1, ST3GAL3, ATP5PO, H6PD,
VPS26A, PRKCA, NAP1L4, CNNM1, SIRT3, ERO1A, DR1, BNC2, DALRD3, MAB21L1, TBXAS1, ARSB, FANCM, RCL1, OSR1, MBD1, FANCG, TLE5, NME8, ZNF781, TPSG1, DHODH, BAZ2B, LRRC41, UHMK1,
TMUB2, PSAP, MAP7, ZMIZ2, GPR85, SWAP70, HYAL2, TM9SF1, RAF1, HNRNPA0, ZBTB40, GAL, NR1H3, ATP2C1, KAT6B, PELO, CPNE6, RPA2, ETFA, SEBOX, MAPK6, GLRX2, IARS1, RASIP1, HTR4,
MTMR2, RARA, ARHGAP4, POLR2L, ATAD3C, SCAF11, RPS6KB2, EPHX1, B4GALNT2, CDKN2AIP, FAR2, STC1, FAM90A1, IRF8, HEATR1, NUDT21, HNRNPA1, ZNF232, ZNHIT3, NPEPPS, KDM2B, BTAF1, RBMXL2, DST, TNFRSF6B,
HS3ST6, ZNF75D, SCP2, PMPCA, DAZ1, PPARGC1A, ZNF787, GSTA4, ADARB1, COP1, PTK2, MSRA, PMEL, GCNT2, CFAP263, GABARAPL1, SOX1, UBR5, POLI, ZNF354B, LRRC10, PHPT1, NFKB1, SSBP2, NARF,
UBE2V2, RAB35, CAPRIN2, SUMF2, NDUFA1, MAT2B, REN, LHX6, OSBPL1A, TAP2, ATAD3B, DEDD, PCBP2, RUNX1T1, GALNT15, PTHLH, VRK2, UTP14C, RPS6KA3, SLC18A2, PNO1, POLR2C, ZNF280D, GET1, SEC13,
NEK5, MTX2, PARN, ICE2, SLC1A3, TEX14, GTF2IRD1, NDUFA11, CABP4, ZNF473, MTFR1, SCAF4, JRK, PIK3C2G, PICALM, CPSF2, OXA1L, PTPN14, RPS27, REXO1, MMP16, P2RX4, PHOX2A, CREM, FECH,
PBX3, LDHD, EXOC5, TBL1XR1, EDF1, IFI6, TAF11, LNPEP, CTNNB1, LTK, MAPK4, KALRN, COX7B2, STAM, ERGIC3, RAB6A, NACA, ALX4, HMGB1P1, N4BP3, S100A10, PTBP1, TNKS, CACNB3, ACADSB,
MAP3K7CL, DECR1, DLX1, RAB6D, ETF1, MRPL51, DCP1A, KDM5B, SLC25A37, MRPL9, GSC, CSRP3, MKNK2, PHF19, CLN3, PRKRIP1, MTMR7, VDAC3, ERBB4, TOPBP1, HOXA6, CYP19A1, UQCC1, TRIM50, ANKRD13C,
CCNB1, FGF1, TNIP2, ATP5PF, PRNP, REC8, RANBP3, SPDYA, EBF4, HOXB8, SPACA1, SAV1, MDC1, MOCS1, DECR2, TOR3A, CLIC2, GIT2, COX4I2, TMF1, CYP1B1, LOC441488, MDFI, ALDH1B1, SLC25A52,
MRPL35, ZNF768, NFYB, PEBP4, NUP107, CBX1, SELENBP1, GAD1, CAPN7, SIRT6, CDK1, ESR2, KIF23, JUNB, APOLD1, PIP4K2B, RGN, OPA1, RPL8, CNNM3, ZEB1, NRBP1, CDC7, STEAP2, SLC27A5,
ERN2, ABCB7, DACT1, NSD2, LZTS1, ABCC1, CPE, MAP3K5, IDH2, CAMLG, CNOT3, MAGOH, FAM223A, PINX1, COQ8A, CAMK4, CHD6, UGT2A1, POLR2A, ACSL5, SF3B3, NME2, BAX, CCNB1IP1, MLH1,
SERPINB10, PRMT3, DGKI, DCUN1D4, ATP5MF, PCNX4, MAP2K2, LRSAM1, RRP1B, PTP4A1, HELZ2, GLG1, KIF20A, BANF2, TELO2, FIGLA, PALS2, RFX1, OTP, ZFP14, MYOD1, SF3B5, CTSV, BBC3, SOHLH2,
CDKN1A, MTPAP, RRP1, SMURF1, DYNC2LI1, NPAS3, TENM4, PTPN22, KIFC3, WT1, UTP6, MPHOSPH9, EFCAB6, TOMM70, SOX17, YARS2, A1CF, BET1, VPS35, GDI2, RND2, KCNN3, CREB3L1, ASXL1, DUSP11,
KIF1B, ADAM19, ZNF654, ITGB1, ZNF585A, SERPINA5, SLC3A2, APPBP2, CHST4, PRPF3, HOXB5, NDUFA8, CD207, ID3, CDK13, SLC9A6, SMN1, SVIL, CDK7, POLR3D, THOC2, RPP25, NTRK1, MAP3K20, XK,
PRDM11, SUFU, RBM23, GPAT3, NAA20, SCG3, RAD52, NCKIPSD, UBQLN4, YIPF1, STOM, AHR, ALG10, NEUROD6, GGA1, RNASEH2A, ZNF273, SGK3, LARP1, HPCA, TFAP2B, GNLY, RSL1D1, ALS2, PSAPL1,
SOX14, SCML2, MMADHC, ALOX15B, MTF1, FKBP14, ZNF479, NBEA, ASB8, GASK1B, RBMY1E, DLX2, CCDC90B, BAD, GNAQ, ZNF740, EYA1, LAP3, UPF3A, CCNO, CERS6, SON, GOLM1, RAB11FIP5, SECISBP2,
PPP4R3A, SEPTIN10, TRIM62, CEBPA, ELAC1, INTS11, CREB3, FCGRT, SRRM1, ZNF763, USF1, HYOU1, DNTT, SASH1, HS6ST3, RSAD2, POLRMT, PEX26, SLN, GCM1, ARF1, COQ2, YY1, NFATC2, SNRNP200,
TMEM50A, LARGE1, ARFIP2, KIF22, SLC35A2, MIEF1, PNPLA6, PHOX2B, VCX3A, PPP2R2C, LPIN2, SPRY3, ACTB, PDIA2, SOX10, RB1CC1, TMEM50B, RRP8, ZNF212, SCAP, PBX1, ATN1, NAA15, CTSS, GTF3C3,
ERCC6L2, RICTOR, TOP2A, GLIPR2, CCND1, DNM1, C1GALT1, SIVA1, RAD23A, THOC1, ARC, TMEM126A, RRAGD, TOM1, FASN, GLS2, MRPS15, SLC9A3, SETSIP, AP1S1, MYO1B, FUS, TMEM243, HOXC9, HOXD11,
NDUFS7, DOCK8, ZKSCAN8, RHOQ, ACSL6, ZSCAN32, HLCS, CMA1, STK4, CALB1, UQCRFS1, LAMTOR3, FAM133B, PML, BICD2, GTF2E2, POLR2J, CD1C, CRTC1, AP1S2, CLPX, ZIC2, GTF2F1, SKIC2, VHL,
VMA21, B4GALT5, STX16, MRPL11, REV1, TRIM74, PJA2, DBI, GTF2A2, PTGES2, HMGXB4, GTF2H5, ETV3, ASAH1, RAMP3, RBBP6, SBF1, POLR2B, SOAT1, RPS3, SDCBP, PHC1, MTA3, CADPS, AFG3L2,
XPO5, JPH2, BMAL1, ZNF711, TFAP2A, ARIH2, TENT4A, BLMH, ZNF317, BTG2, CAMP, STAU1, ZNF81, MPHOSPH8, MRPL52, RAB29, GPRC5C, RPS3A, LMTK1, ZFP36L1, DUSP5, UBE2G1, SLC30A6, BRD3, RUVBL2,
BUB1, PCGF2, GRIPAP1, GSPT1, TAF5, PLA2G2A, NCOA2, TBC1D2B, FOXC2, HTR3A, MME, MSLN, TRA2A, ARAF, RAPSN, MDH2, MNS1, RBFOX1, ZNF350, MTFP1, POU3F4, ZNFX1, TCF4, BCL2L10, GCK,
TCF21, LITAF, OLIG1, NFKBIA, ABCB10, CASP8, LCN2, CENPU, NSL1, HNF4A, CDR2, PAPOLG, BRDT, NRF1, TRPM3, TMEM143, EIF1B, DBF4B, CDY1, XAGE1B, SEPTIN8, MLLT1, PCLAF, CREB3L2, SLC35C1,
SSR4, ANXA10, GPD2, ANXA2, CLPP, MOGAT2, TSLIG3A, CSRP2, MED16, RELB, GET3, GZMK, GZMH, LMAN2, PSMA4, WASF3, GCNT1, NAXE, EIF4EBP1, DENND4A, HLA-DMB, CTCF, MYCN, ZNF818P, UTP4,
BRMS1, RRAGC, MAPK10, HNRNPL, DNMT1, ARHGAP39, NANOG, ZMIZ1, FGF12, PPP1R16B, ERCC8, ZNF526, HIVEP3, NPAS2, EXOSC5, UPK3B, SPI1, IFRD1, CLIC4, CYB5B, MRPS11, UBP1, MBD3, SNRNP40, ARID4B,
NOL10, FIS1, CAT, NUP210, MZF1, NOB1, RAB3IP, MAX, DLG3, YPEL1, ZNF200, ZNF483, ARL4A, SNN, BTBD7, MCRS1, ZNF311, DSE, NIBAN2, RORB, ZNF248, METTL3, LDLR, IGF2BP1, PPAN,
NUCLEOLIN, PCNA, TGIF2LX, SUMF1, ESS2, BARX1, PDCD11, MTF2, SGPL1, MGAT4A, SYT5, NAB1, PPIL1, ERGIC2, TRHR, PYGO2, VLDLR, MTFMT, MRC2, MSH3, BCR, UBE2E1, ARL6IP4, H2BC1, DOC2A,
UBA2, L3MBTL3, UTP3, ZSWIM3, NUDT1, GLOD4, ARL3, RAD21, ALOX5, HUWE1, CNTN1, RFX7, ABCC9, ANAPC11, BCAP29, UXS1, ANXA4, ANKS1B, CNOT4, RAB1A, THAP6, PPBP, ST8SIA2, KCNQ2, PACS2,
AEBP2, NCK2, NUTF2, GLRX5, BMF, MRPL47, CREBBP, TFDP2, PLCB3, DBT, TBX20, DUXA, KMT2D, ATG10, PABPN1, POLR1D, SECTM1, FHIP1B, GRWD1, SLC35G2, GC, MFN2, HSPB8, CASP7, DNMT3L,
SUN1, ZSCAN22, STAG2, S100A13, KIF1C, UNKL, NEIL2, RGS12, PYGO1, RPP21, MAN1A2, MSRB3, CRX, BIRC7, ALG12, ABRA, RNF24, YPEL2, GPNMB, NPM2, TECR, MKRN3, CALML6, STAT5B, TSHR,
TAF6, MPIG6B, SAMHD1, MRPS17, TESK2, SYNPO2, RHOG, PRICKLE3, SND1, GCDH, OAS3, NDUFA13, ZNF764, TXK, MGAT4D, PSMF1, ZNF285, ZNF532, POLN, ABL1, C1QBP, RBPJL, TSR1, HAGH, RWDD3,
H1-10, ID2, CABP2, NUP98, LMO7, MRTFB, NKX3-2, ANAPC4, MAPKAPK5, BAZ1B, URB1, AP1M1, EHD4, IDS, CAPN9, STEAP1, MAN1A1, USP33, SHPRH, LRP6, PPP1R7, NPM1, MAP1A, SSBP1, RAB5C,
AGMAT, RFX5, PAQR7, ASS1, SKP1, MAGEA4, FUT6, MED28, RBM34, COX5A, NOP53, DHX15, PDP1, ABCG5, KLHDC2, FBXO25, MFN1, NFATC4, SUPT3H, APOBEC3G, FLG, NR4A1, TCERG1, SOD1, MPP1,
LAGE3, TFAP2C, MORC4, SIN3A, ELANE, PLEKHA3, PNMA3, POU2F3, SYVN1, ST6GAL1, SYTL5, HOXA11, ABAT, FKBP8, LATS2, HOXC8, HSH2D, SP1, UQCR11, RHOXF2, SETBP1, TOB1, PCSK6, NKX6-1, ZNF318,
ZNF329, RAD54L, ST8SIA5, TMEM186, GZMM, ARVCF, IL4I1, ATP5F1A, SNX1, NUP54, ELK1, YAP1, COPS6, AHSA1, ZNF576, HIVEP1, ANO5, MCM6, FES, RPS6KB1, FGF14, GRK3, GTF3C5, MAN2B1, CCNH,
PIAS2, FKBP10, MLF1, DBR1, ZNF426, CYRIA, NFKBIZ, ARL2BP, EPB41L2, RNPS1, TOMM20, CASK, DEFA5, HMGB3, HNRNPH2, MRPL44, INCA1, LSM1, BEGAIN, CHD1, ARSF, ORC5, NOP9, DHRS1, NRGN,
PLCB1, TADA2A, DDX39A, PCDHAC2, CBX8, ELL2, GHRL, AGFG1, RNF34, NSG1, INTS10, ETFB, AGBL5, MED27, MMEL1, RPGR, APAF1, GRIN1, HMGA1, CENPB, SRD5A2, TXNRD2, REST, IRAG2, EIF4E,
NUCKS1, SFXN3, L3MBTL2, ROGDI, CSDC2, MIXL1, CHST14, WHR1, POP5, TGS1, UCP1, ZNF16, MKX, ZNF660, ZMAT3, ZBTB14, MUL1, SEL1L, PLK2, ELK4, LGMN, ZNF682, MYCL, TRIM6, SPIN2B,
TLK2, ZNF662, TSHZ3, CHKB, VPS28, APC2, YBX2, RFC1, TRIM55, UGT1A3, MIER3, COG5, CAST, POLR2M, S100A2, ZNF721, BRD4, NUMA1, CD14, HABP4, CNIH4, NDRG4, FKBP4, RRS1, SSR3,
POP4, MRPL3, CIAO1, DNAJC5, SOX12, TSFM, SMARCC2, MYC, ADNP, AIFM1, WDHD1, CAMK1D, RAB11FIP1, NFIC, CLSTN2, MRM2, DMAP1, GTF2IRD2, SNAPIN, BAP1, RNF6, MAFG, BANF1, CAMK2G, TIPIN,
AP4S1, RBAK-RBAKDN, ESRRA, LETM1, DDX54, EPN2, PGK1, SCAPER, CFAP410, HNRNPUL1, FGF18, ARIH1, TBPL1, KDELR2, CYP2C9, SF3A2, CHAF1A, SRPRB, CENPM, BATF, CYP27B1, RBM27, DRD3, BDKRB2, TCF12,
ZCCHC4, ZNF271P, ZNF362, RAB22A, ZFYVE26, CYP11A1, SMARCA4, PHF1, CLCN5, TAF9, PTTG1IP, PAX1, ZFP82, PRAM1, CDK11A, ACTL6B, NOMO1, NOP14, ZNF367, CACYBP, SSX9P, STIM1, SIRT5, RBBP5, CHRAC1,
UCP3, ABCD1, PLP1, TET1, PSMD7, DYNC1I2, NT5C1B, TRIM7, SLC25A38P1, MAPKAPK2, SYT9, STK32B, EEF1AKMT3, KCMF1, ITSN1, GMEB2, IGF2-AS, TEAD3, IP6K2, SCYL3, PEX1, MYH11, HDAC7, CLSPN, EXOSC3,
MYBL2, CYP3A4, STAT6, ERCC6, ZCRB1, ABHD14A, NOTCH1, RNF144B, RGS6, BCAP31, HOXA5, ADARB2, FOXG1, FRAT1, DIDO1, S100B, PMS2P2, LOX, LY6G5B, TRAM2, PKIA, OCA2, MKKS, DPH3, MYD88,
RAB31, MRPL50, NAP1L3, KRT18, COX11, NOVA1, STRBP, GAL3ST1, BRD1, CLCC1, COIL, SLC25A25, CYP11B2, KRT8, EYA3, ATF5, ZBTB43, KIF5A, DDX39B, PI4KA, ECHS1, TUBA1B, KCTD13, ZNF595, ARHGAP32,
PGAP3, OTX1, ZBED3, HOXB9, ZC3H8, SUMO3, ARL1, RGS8, CFTR, HDGFL2, RDH14, NAAA, LOC102725016, MAGEA10, NDUFV2, WFS1, NCLN, PXN, EPHX2, AJUBA, IFI16, SET, ALG8, TP53RK, THYN1,
CSNK1A1L, PSIP1, CCNT2, SDAD1, MRPL18, RAD51C, NFAT5, GPER1, TUFM, DTX1, SYT13, KHK, KCNK1, SLC25A30, OLFM1, TDP2, SKP2, NFE2, TUB, ADAMTS1, USP16, MRPL15, ZNF771, GFI1, CCND3,
SPATC1L, ARPC3, DNAJA2, ZNF148, B3GAT3, TRMT1, NAGLU, DEPTOR, TOR1A, DLX5, MRPL12, NUP93, CLK3P1, SLC25A40, LGALS1, ZNF496, UNCX, THG1L, SEC61A1, EIF1AX, USP11, ZNF276, ADH5, H2AJ, RAD9B,
MCM5, ODAD2, RBMX, SIPA1, PLA2G6, P3H2, ZNF341, CCDC6, SNX15, DHRS4, ZFPL1, PSME4, CALCOCO2, NPTX1, HBD, HAO1, ABCB9, TJP1, VMP1, PPT1, MTERF1, RAB14, USO1, HSPA4, HSCB,
TGOLN2, ZNF213, ZNF816, GATA5, COXFA4L3, IRAK1, TADA1, PIGB, CD93, NCOA3, XRCC3, LACTB, JDP2, ALDH4A1, CBX6, NOL8, FER, CELSR2, USP7, CCNB2, BRCC3, GRM8, DIP2A, ZNF549, FAAP24,
PES1, YTHDC1, H2AZ2, F2RL1, HAT1, DMRTB1, RELN, PERP, ICE2P2, NOL7, PIK3R2, FAM170A, WIPF1, CYP2C8, CD3E, HERPUD1, OSBPL5, SLC27A2, RPS6KC1, FSTL3, PREB, GPS1, ASAP2, ANG, HMMR,
FUBP1, PSMB6, XPC, PPIE, ETS1, FUT4, ST3GAL2, ABCD3, BET1L, ZBTB48, CARD6, UTY, CUBN, CBX5, MLYCD, USP49, FKBP2, PREP, TRIM46, CFAP91, AMIGO2, NEK1, VAV2, ERC1, NIPSNAP1,
MAPK8IP3, CRAT, ZNF649, HNF4G, TBL2, MAML2, DNMT3A, TP53TG3, PABIR2, SUGP1, CLIC5, HOXD12, YWHAZ, CITED4, MCM8, ZFP30, NUPR1, XRCC5, MANBA, CDIPT, SNX5, ST3GAL5, PARP6, WDR48, CFAP46,
SUV39H2, PMF1, NTHL1, HSPA8, CRNKL1, TOX4, OXSM, MLLT10, POM121, SLC25A31, MAN2A1, RANGRF, GLA, TIMM23, RORC, PHF5A, DUX4L17, TMEM130, NSDHL, THY1, TIGAR, CUL1, WFIKKN1, CP, REG1A,
SLC31A2, SARS1, SPIN2A, GBA1, ZNF124, AVPR1B, FKBP9, CLK1, BAIAP2, SLC25A15, RLF, GALNT17, BTBD2, CTSD, THAP2, MMP23B, DGCR6, BRD8, IKZF3, MINPP1, SPG21, PI4K2A, SOX13, ACO2, SLC17A5,
SH3BP5, TOP1MT, PLAG1, ACOX2, TEF, TRMT1L, HDAC4, COX6C, POLR1F, SERF2, ALS2CL, DDX19B, KCNV2, IRF2BP2, MRPL53, RRP12, SEC11A, RPL10A, IFRD2, SLC5A7, DNASE2B, CETN2, ANXA6, PHACTR3, NGDN,
ZNF589, OGFOD2, SLC11A2, COPZ2, RRP7A, SRF, SAP130, ZNF37A, CSNK2A2, ERP44, PLCL2, IRF9, FMO3, CCNY, BTBD1, STAB1, SNTG1, NDE1, PMF1-BGLAP, PTPN9, AIFM3, PCDHAC1, SPOP, NSA2, H4C1,
KPNA4, IPO13, DCTN3, MECOM, ATF3, SCGB1A1, ZNF215, AQP6, NDP, MNAT1, GRB2, WIZ, CAMK2A, ZNF709, HIPK2, ZNF652, NCOR1, CCDC110, BRMS1L, CHTF18, PEX16, MAP3K7, PAX5, SLC22A5, STAT5A,
GTF3C4, PAPOLA, MRPL43, THAP11, MED26, MRPS26, PTPN18, KIRREL2, UTP11, FOXF1, CRIP3, MATK, ATP6V1G1, GTF2H3, TRIP4, ZNF263, SMAD7, B3GNT5, PDIA4, TSHZ1, DLD, RAB11FIP3, BYSL, AP1AR, MAN1C1,
YWHAB, GSTT1, GALNTL5, AP1G2, RAP1B, CTBS, ZNF277, C1D, SNX29P1, ZBTB24, TOE1, PTGS2, MAGED1, SRCAP, AGR3, NUDT11, SLC37A3, TAF2, DPY19L2P2, NPAS4, PSMB8, GCKR, COA6, RAB33B, SLC25A21,
ARL2, CNP, PARP14, ZDHHC15, FANCF, GOLGA3, RBM14-RBM4, SUV39H1, KCNA2, STARD13, ARL13B, CLC, IPO8, SEPTIN7, SLC2A11, TESMIN, CDC14A, MCCC2, BRPF3, RBBP4, SGK1, SCG5, CDCA4, TWNK, AKNA,
ADPGK, PRRX1, PTGFRN, SEC61G, SUN2, GLI3, OSTF1, FOXA2, ZNF26, RAX2, KBTBD8, UBD, BCAS2, TAF1B, KCNH2, MRPL34, RAB15, C1orf35, SYT2, PAK2, GSX2, NR2E3, TMEM9, KIN, PDS5A,
NR4A3, BCL6B, TMEM43, GTF2F2, DCTN2, H2AC8, CCAR2, ARID1A, UGT2B4, ZBTB9, PBX4, HINT2, GRK5, AIMP2, RBM4, CALR3, RAD51D, HOXA2, ZNF560, RNF112, LCOR, DTX3L, TBC1D1, TRAPPC2, ZNF12,
DMAC2L, SUPT4H1, OTUD7A, CCDC59, EID2, RAB3GAP2, SERPINA1, CFL1, BRF1, ERI2, GPATCH3, PPHLN1, NAV3, NAT9, ZMYND11, MRPL46, UXT, EPO, PRDM2, HDAC9, PER2, SLC37A4, ALDH3A1, SLC25A5, FURIN,
CHGA, UBE2J2, HMGB2, PGAP1, ZMYND8, STRADB, FOXK1, GM2A, TRIM27, CXCL14, SSX5, ZCCHC2, BCL2L11, REV3L, PEMT, HIPK3, MAP2K7, PPP1CC, NTAN1, TRIB3, KDM6A, TUBD1, MGMT, CBS, CHTF8,
MGAT1, LPIN1, TMPO, RGS10, GAL3ST4, VRTN, RAPGEF1, PTP4A3, ZNF702P, HYCC2, STK26, YWHAH, XBP1, DAZL, ZNF552, RAC1, MOXD1, NR1I3, SYNRG, CALU, SLC25A14, ZHX2, ELN, RNASEH1, MRPS35,
NKX6-3, ABCG8, TCEA1, AVEN, TFAM, NAGA, SDHC, TRAK1, HS6ST1, ATP5F1C, DLX6, PPP2R5D, DROSHA, NOTCH2, B3GNT4, GPRC5A, LMNB1, ZC3HC1, TMEM185A, TRIM42, CD74, NEIL1, INO80, RNF180, GPT,
PLSCR3, HOXA9, ZNF354A, RUNX3, IRF1, SLC4A2, HTRA2, ZBED2, RAD17, LIMS1, ASCL3, HNRNPM, CIRBP, USP20, CREB5, OLFM3, POLD3, CENPF, GMEB1, MTIF3, MAP7D1, NUBP1, PAICS, TUSC3, GNB5,
FCER1A, YWHAQ, TFDP3, LRIT1, LCORL, SYNPR, NCAPD2, CYCS, PRPF40A, DUSP6, NLK, COL6A6, DAO, TXN2, SLC25A23, CNOT2, ABCD4, ADPRS, GNPAT, AKT3, ME2, MIOS, PSEN1, PSMA2, TRIM37,
PDGFRA, NOSTRIN, CSTF2, TEAD4, SLC2A4RG, TACC3, SMC6, NT5C1B-RDH14, DDO, OGDH, SOX11, TPX2, B3GNT2, ZNF33A, RAB3C, PRPF19, HDAC2, CDX4, PYGB, RAB2A, PPP1R9B, CYP2D6, FIP1L1, POLG, SMPX,
COPS2, MAD1L1, PDE5A, HSPA13, JPT1, PUS7L, MYRIP, MARCHF2, RABEP1, RNF8, GTF2H2, MATR3, PARP4, CDC23, RAB8B, SOX21, OTOG, ZBED4, ZNF211, SNURF, NDUFB10, LYSMD3, OIT3, ENTPD4, SMPD3,
CCNE2, CRYBA1, RPP14, ASCC3, FOXJ2, SREBF1, PCSK2, BTK, SNRPN, CYP27A1, WDR74, KLF7, AASS, TCOF1, PLOD2, TRAF7, VPS37A, MRNIP, NUFIP1, CDK14, ZNF571, BLK, LSM6, TSC2, NCOR2,
ZNF75A, HLA-DOA, ALPK3, CEBPB, SPRY2, DNAJC30, CTSW, BACE1, ZNF142, TNFRSF10C, RB1, HDLBP, RBMS1, ZNF664, CLIC3, BCLAF1, FKBP7, SGMS1, DYNLL1, DNMT3B, EHF, SPCS3, PPP3CA, A4GALT, KPNA5,
SNX14, TRPV1, TIMM13, PPL, SEMA3B, CARF, TOP2B, H2BC12L, ARID4A, ZIC1, RBM17, VCY1B, NPIPA1, E2F3, RTEL1, ZNF521, FBXO32, QSOX2, SLC30A4, E2F6, CELF1, MAGI3, RAB23, UBE2H, RND3,
KHDRBS1, LPGAT1, CALCOCO1, NKX2-8, ZNF706, ZDHHC3, ZBTB39, ACSL4, LONP1, FMC1-LUC7L2, MYEF2, UBE2A, MEIS3, RBCK1, CD22, MGAT2, TTF1, NCOA6, P2RX2, GNPTG, NKX2-2, H2AB2, SYF2, PCDHA2, SPPL3,
SPTBN1, ZMYM4, TSPYL2, PCCA, PRKCD, HOXB3, PDHA2, ADD2, GPRASP2, ELK3, SLC2A8, KRT23, ATP5MC1, CFL2, FRK, MSR1, TRAPPC6B, TCF7L2, STMN2, FN1, ZNF668, NR2F1, HNRNPDL, KLF3, NRL,
HOXC13, SRPK3, UBL4A, BHLHE41, PRDX1, MTG2, NIPSNAP2, WAC, TNFSF13, FMO2, AIF1L, MRPL57, ST8SIA1, PPP6C, CIZ1, MTHFD1L, ASPH, ORC2, PYHIN1, HMGCR, OSBPL3, BARX2, NAA38, WBP11, UFD1,
CAPG, CLINT1, OSBPL2, CEBPE, CLOCK, FKBP3, PLA2G12A, RFXANK, CSNK1E, BRSK2, ATP5MJ, PCDHA11, ZBTB21, MAPK3, SUOX, STAP2, ZBTB7B, CAMK1G, RFXAP, TMLHE, HEY1, HNRNPLL, ZNF561, PAM16, GRHL3,
ARNT, UGT2B10, UPK1B, AFMID, LOC81691, VDAC2, MYPN, PIGZ, DHX40, HMGA2, CCNDBP1, SALL1, CXXC5, ZNF592, HADHA, RIOX2, CABIN1, NFIX, POLL, CCDC86, ANK1, SERPINB8, MAP1LC3A, NVL, RAB10,
SNRPB2, OTX2, DEFA6, SERTAD2, DIAPH2, POLD2, NUP37, CTSH, P4HA2, POMT1, CDK19, SNRPB, SLC22A1, KRI1, TBX15, EGF, MROH8, YBX3, SUPT5H, ACRV1, IFNB1, CENPC, RAB18, RPS6KA2, GEMIN5,
UBIAD1, ERBIN, SPTLC2, HDAC5, MCOLN3, NOL12, RAVER1, MAB21L2, CISD2, CDX2, ORC1, NRM, GADD45B, CLGN, KCNN2, CMAS, NME1-NME2, CAMKV, SMG9, POLH, BHLHE40, ZNF398, ABHD14B, SCO2, STS,
TEP1, RARG, C19orf47, ZFYVE1, CD38, SMPD1, MAP4K4, ALG5, CTBP1, YY2, SRSF7, GSX1, ZNF384, BCOR, CD68, MNT, CYP1A2, LALBA, MCFD2, ELL3, FGFRL1, ATG4B, GEMIN6, DPM2, NMNAT1,
APH1A, SIX5, LHX5, MYL10, BCL3, F2R, DAPK2, SSPN, MRPL38, RAB43, TSNAX, KLHL7, SHANK1, SLC25A13, EEPD1, PHTF1, HSFY2, MFGE8, SGCB, GALNT3, RNF7, DDX46, NPRL2, HDAC6, ZMAT2,
DCK, RNF170, SLC25A1, HOPX, SUMO1, MORN4, RBPJ, STAR, MAZ, KNTC1, SINHCAF, SPOUT1, HEXB, HNF1B, HACL1, EOMES, NCF4, ZFP3, KAT6A, FOS, NHLH1, E2F2, ANXA11, ZNF558, SEC23B,
PREX2, SSX2, SPAST, SCRT1, HOXA3, PAPSS1, DERL1, PRPH, PKMYT1, TRIM13, PMM2, LANCL2, ASCC1, SP5, ASH1L, PHB1, MOB1B, MRPL49, MYB, MARCHF9, TGFBI, S100A7, ROCK1, SNAP25, H2AX,
CDC14B, ZNF157, GLB1, NFATC1, MRS2, NCOA7, PGS1, ELP2, ISX, DMXL2, RBMY1B, LUC7L3, EPS8, PNKD, ING5, HNRNPF, NOP10, PPIL2, DNASE1L1, GCOM1, GTPBP3, MAP2K4, TIGD6, PDCD5, NPHP3,
SCAMP3, PHF3, AKAP9, GSTZ1, CHN2, SPCS2P4, PAXBP1, DDX11, URB2, ATF6, BID, SCARA3, GATAD2B, UBA7, STRADA, PLK1, TM7SF2, NF2, FLII, RTRAF, EMSY, B3GNT3, TCF23, UGT2B7, GBF1,
ZNF543, HIF3A, ERAP1, SP140, TAF1C, TAF13, FUT8, SCRG1, SLC31A1, ZFP36L2, JAKMIP1, DGKA, TBXT, CCIN, TFPI2, CREB1, NSUN2, POLK, AIRE, APLP1, ARCN1, ABCA7, ICMT, NGRN, DIMT1,
OXSR1, BTF3, SLC35A3, ZNF468, ANKRD17, BARHL2, SCAMP2, GSTK1, FASTKD4, MRFAP1, SC5D, IQUB, COX18, ZMYM5, MYOCD, NR2C1, SYT7, AHDC1, TDG, CLK3, SLC30A9, GEMIN7, NOP2, CHST9, SIX2,
PELP1, SP7, TSPY1, SOAT2, TRAP1, GTPBP4, PHLPP1, IDH3G, SLC25A2, TBL3, PSMA7, TATDN2, ZNF8, TPP1, PIGA, TMX1, FABP5, KPNA6, DAXX, CA9, LIPA, FPGS, GOLGA8A, SLC33A1, VCX2,
NSMCE1, PNMA2, MUC16, VDR, GOLT1B, UPK3A, MKNK1, DIABLO, RDM1, SQOR, PDSS1, MTA2, KAT5, NDUFA9, CDK2AP1, SOX6, PHTF2, INSR, SCAND2P, ATMIN, PHF2, POLR3H, PDIA5, USP6, ZNF141,
XRN2, HDAC3, XPO1, DNASE1, USP39, GPS2, TRPC4AP, PTPN21, RFX4, NKX6-2, MEOX2, ZNF134, PTGIS, PUM3, CDC25B, GLCE

Link: http://locate.imb.uq.edu.au/searchpages/HumanGO:0043231.shtml
